nerve of detrusor muscle of bladder
Mus musculus, Alliance of Genome Resources curated wild-type expression

Identifier: EMAPA:36345
Parent terms: part of detrusor muscle of bladder; part of nerve of bladder
Aspect: anatomical structure

Genes expressed here (7):
- Uchl1 (ubiquitin carboxy-terminal hydrolase L1): (TS26, immunohistochemistry); (TS22, immunohistochemistry); 2 more
- Vip (vasoactive intestinal polypeptide): (TS26, immunohistochemistry)
- Slc18a3 (solute carrier family 18 (vesicular monoamine), member 3): (TS28, immunohistochemistry) PMID:25968320
- Th (tyrosine hydroxylase): (TS26, immunohistochemistry); (TS24, immunohistochemistry); 1 more
- Nos1 (nitric oxide synthase 1, neuronal): (TS26, immunohistochemistry)
- Nefh (neurofilament, heavy polypeptide): (TS24, immunohistochemistry); (TS22, immunohistochemistry); 1 more
- Calca (calcitonin/calcitonin-related polypeptide, alpha): (TS28, immunohistochemistry); (TS28, immunohistochemistry) PMID:25968320; 1 more
